Kinase: PIK3CD (phosphatidylinositol-4,5-bisphosphate 3-kinase catalytic subunit delta)
Species: Homo sapiens
Database: KEA3, STRING.bind library
Content: physical partners from STRING

Interacting proteins (162):
PIP4K2A, RHOC, TELO2, GFRA2, TAF12, PLCG1, PLCG2, WDR38, GNGT1, PIK3C3, TNS1, YWHAG, IGBP1, CSF2RA, PIK3C2B, FYN, MEAF6, INSR, PIK3CG, BECN1, TPTE2, JAK1, PIK3R5, OCRL, GDNF,
RAC2, GFRA3, PLCB2, YWHAH, RET, XRCC6, CD19, PLCL2, FLT4, INSRR, PTEN, YWHAE, ARTN, IL3RA, TPTE, AKT2, SUPT20H, SYNJ2, GAB4, TTI1, GRAP2, PIP5KL1, PIK3C2A, PLCE1, ATG14,
PLCZ1, NRTN, YWHAZ, VAV1, AKT1S1, GAB2, PIP5K1C, PIP4P2, VAV2, INPPL1, RAC3, ATG13, FLT1, RPTOR, GFRA1, ITSN2, PIK3R2, PSPN, HCK, GFRA4, SUPT3H, INPP5B, PLCB1, PTPN11, GRAP,
PIK3R4, PIK3R3, PLCH2, JAK2, TNS2, RHOB, A1BG-AS1, RAD50, RAD1, TIAM1, RHOG, IL3, CDC42, PLCD1, IL2RG, ITSN1, RHOA, RAC1, GAB1, WRN, MAPKAP1, PIK3R6, PIK3CB, PIK3AP1, VAC14,
NRBF2, PLCB3, GNG11, YES1, ATM, ETF1, YWHAB, TADA3, IL2, RNASEL, PIK3R1, JAK3, PLCH1, GAK, MLST8, IRS2, PIK3C2G, PIP4K2C, AKT3, AKT1, YWHAQ, PIP5K1A, BARD1, CSF2, IL5,
PDPK1, PIP5K1B, IRS1, PLCD4, CSF2RB, PLCB4, KDR, GRB2, IGF1R, LONRF2, TAF10, MRGBP, SYNJ1, INPP5E, IL2RA, TNS3, VAV3, SLF1, INPP5D, ARHGAP22, RICTOR, PIP4P1, GRAPL, DNAJC6, PIP4K2B,
CBL, IL2RB, SYK, DMAP1, PIK3CA, FANCM, PLCL1, LYN, RIPK4, SHC1, PLCD3, IL5RA
